Organism: Homo sapiens
Source: Enrichr
Each entry lists genes read from a pathway figure of a published paper.

PMC5082287 F5: ESRRA, TGFB2, ABHD5, DMD, NOS2
PMC3216974 F7: RHEB, PIR, PTEN, TSC2, TSC1, PDK1
PMC5083752 F1: DHH, GSK3B, SHH, BOC, SMO, HHIP, SUFU
PMC5083752 F3: SMAD3, NRP2, SHH, FOXC1, SMO, IHH, HIF1A, BMI1
PMC7492390 F3: C5, CD59B, VWF, C9, TCN1, CD59, C3
PMC5084660 F3: GSK3B, CDK6, MGMT, CDK4, DNMT3A
PMC5084677 F8: RNF168, RIF1, BRCA1, RNF8, BARD1
PMC5085112 F7: ABCB4, ABCB11, FAS, HMGCR, ABCG5, LDLR
PMC6388721 F3: SRC, TXNIP, NLRP3, VCAM1, KLF2
PMC5706953 F1: GCLC, KEAP1, CUL3, HMOX1, OGT, SLC7A11, GCLM
PMC5086033 F1: CXCL12, FOXC1, LEPR, PTPN13, FGF1, MSC
PMC3919687 F6: MAF, SOCS1, STAT3, STAT6, GATA3, JAK3, TYK2, GATA1
PMC5086583 F1: RIPK3, FAS, FADD, MLKL, RIPK1, BID
PMC5088563 F1: GPX4, RIPK3, STAT3, CDH1, BCL2, RIPK1, TLR4, TLR3
PMC5088662 F4: SMAD3, SMAD2, SMAD4, BAX, TNF, SMAD7
PMC3648340 F1: TF, FES, HEPH, TRF, TFR2, HFE
PMC5094186 F1: SRC, EGF, NRG3, MTOR, BACE1
PMC6534064 F2: DHH, SHH, SMO, HHIP, IHH, PTCH1
PMC5094987 F7: SUZ12, EED, GSK3B, APC, TP53, WNT1, EZH2
PMC5094991 F7: EGF, STIM1, TRPC1, ORAI1, EGFR
PMC5095034 F7: TGFB1, CXCR4, STAT3, IGF1, FGF2
PMC5095106 F3: CYLD, USP21, TRADD, RFK, FADD, TNF, TRAF2, NOX1
PMC5097071 F6: ACLY, LDHA, GOT1, ACSF3, ACSF2
PMC5097364 F2: STS, APC, KIFC3, CDH1, RHO, OTP, CP
PMC5097364 F4: TRB, APC, TRA, STAT1, CDH1, RAC1
PMC5466514 F1: TRPM2, TRPC6, STIM1, ORAI3, TRPC1, ORAI1, TRPV1, MCU
PMC7944059 F7: TRO, GHR, KIT, TESC, NTM
PMC5098276 F4: RHEB, TSC2, BRAF, RICTOR, MTOR
PMC5098802 F2: CR1, CRP, CAD, PLG, C3
PMC5100880 F6: AR, BAD, CDK2, BCL2, PTEN, MDM2
PMC5100880 F7: AR, BAD, CDK2, BCL2, PTEN, MDM2
PMC5101203 F1: APP, EGR1, EGR2, BDNF, NPY, BACE1
PMC5103287 F1: EGR1, EGR2, RASGRP1, DGKA, CD28, PLCG1, DGKZ, FOXO1
PMC5105243 F2: FGD4, IGF2R, DDIT4, GJB6, KMO, IGF1R
PMC3334709 F4: IL1B, IL6, CDK5, TIMP1, S100B, CD68
PMC5108628 F1: MAVS, SMS-PS, TBK1, IRF3, SMS, FADD, USP18, ADAR
PMC5004130 F6: CRP, IL4, RELA, CCL1, CP, JAK2
PMC5110973 F4: ACD, MME, MAL, GIP, LPA, PDC
PMC5111231 F2: MBTPS1, MEF2C, MAL, MYOD1, IGF1, DELEC1
PMC5113305 F1: HMGCL, SP1, HMGCS2, OXCT1, BDH1, HMGCS1, AKT1

Collection: PFOCR Pathways 2023
